Disease: primary ciliary dyskinesia 30
Species: Rattus norvegicus
Database: Rat Genome Database disease ontology annotations
Description: A primary ciliary dyskinesia that is characterized by autosomal recessive inheritance with outer dynein arm defect, recurrent upper and lower airway disease, bronchiectasis, nasal blockages, polyps, otitis media, and variable occurence of laterality defects and has material basis in homozygous mutation in the CCDC151 gene on chromosome 19p13.
Identifier: DOID:0110624
Synonyms: CILD30; ODAD3-RELATED CONDITION; primary ciliary dyskinesia 30, with or without situs inversus; primary ciliary dyskinesia 30 without situs inversus
Parent terms: is a primary ciliary dyskinesia
Evidence codes: ISO sequence orthology; ISS sequence or structural similarity

Genes annotated directly (1):
- Odad3 (outer dynein arm docking complex subunit 3): ISO from OMIM; ISO from ClinVar PMID:16199547; ISS from MouseDO
